Organism: Mus musculus
Source: miEAA, NPInter mature

microRNAs (5):
mmu-miR-190b-5p, mmu-miR-293-5p, mmu-miR-190a-5p, mmu-miR-292a-5p, mmu-miR-290a-5p

microRNA set: NONMMUG024544
